microRNA set: CCCUAUC
Species: Homo sapiens
Database: miEAA, miRBase Seed family mature

microRNAs (1):
hsa-miR-454-5p
